Orbital area, ventrolateral part, layer 5
Mus musculus (genes given as human orthologs), Harmonizome dataset Allen Brain Atlas Adult Mouse Brain Tissue Gene Expression Profiles

Set type: tissue
Association: gene-tissue associations by differential expression of gene across tissues
Measurement: gene expression by in situ hybridization

High expression (574):
GDF5, ATP23, SLC5A8, CYFIP2, ADGRL1, TNPO2, TRIM23, TYROBP, C1orf50, CCL1, GMPR, PPME1, UBE2E1, REG4, TRPV2, AFAP1L1, FOXRED2, ASAP2, UBQLN4, SMIM7, KIAA1549L, SEL1L, RAB33A, CDH10, IMP4,
CNGA1, RPL7L1, ZBTB43, SLC22A1, HIVEP1, NUDT11, CTBS, SYNGR4, ASAP1, FHOD3, SPRED3, USP12, KRT1, SNX13, PON3, RTN3, MADD, ADRB1, FLJ22184, SNUPN, MEFV, CFAP90, GLI3, MED11, SREBF2,
TEN1, TSSK1B, NEIL2, NEUROG3, CASK, PUM1, SEPHS1, S1PR3, SRA1, RAD52, CCDC175, MSL3, PRSS27, SLC2A6, RFC2, ZDHHC24, OR2T6, DUSP23, CCK, SLITRK1, SCUBE1, WNT10A, MAP3K10, MELK, TAS2R10,
KIAA1191, ZNF287, SH2D4A, MPHOSPH9, GCDH, OR10V1, RBM44, ECD, PPP1R21, CLRN1, GABRR2, TP63, KRTAP15-1, AIMP1, CCDC124, CAMK1, ADAM33, CHN1, TMED9, ABCB11, MRPL3, ZDHHC2, BBS10, BABAM2, TMEM63C,
ARPP19, JAKMIP2, PAMR1, UBN1, PPP3R1, RNF216, FYRD1, ABCD1, LACTB2, GNGT1, PAK5, SFT2D1, CYB5A, ETF1, CLCN3, TRIM45, TRIM6, TIMM23, CLCF1, RSPO1, PIP4K2C, SUPT4H1, FRMD6, CADM4, LMBRD2,
CEP89, ALG10, CHSY3, CENPB, HERC4, AGBL4, NT5C3A, DUSP3, IER5L, R3HDM2, BRK1, MTDH, CIT, ACTR6, SUSD5, ZFYVE21, GAPDH, TP53INP2, TKTL1, PHRF1, C11orf52, GPR82, CCNYL1, GRM3, DACT1,
ATP6V1D, KCNB2, TNFAIP3, PURB, SGTB, TDRD5, LY6G5C, LRP1, PRICKLE1, UQCC4, IL4I1, ABCB6, TTC9B, TMEM14A, TADA3, SPATA31F1, VGLL2, RAPGEF6, OR10A2, IL5RA, SLC22A16, GRK6, RIOX1, NPHP1, GFRA2,
DUSP7, SCARF2, COQ10B, GIPC1, EPHB6, ARPC3, PHF21B, PDSS2, RNF8, NCAM2, CCDC80, TSPAN5, FBLN2, ARFGEF3, FRRS1L, ZNF668, IL1RN, DUSP14, KCNH7, ACVR1B, NFE2L1, VPS4B, TM4SF5, POLD3, IL5,
SACK1B, JPT1, GZF1, TMEM151A, STAM, P3H2, NUDT19, DNASE1L3, ORC4, PATE2, SAG, PKP4, BORCS8, IFT54, TLK1, ROCK2, PCNP, CCT6B, LIN7B, TNNC1, ALX4, DCLRE1B, PCLO, CBY1, PRKAR1B,
MTERF1, NSMCE3, OR7C1, IER5, MYBPHL, NANOS1, TMEM50A, ELP4, BBIP1, SYT6, ARV1, UMPS, SV2B, TBX19, SLC39A10, CYP27B1, TEPSIN, DKKL1, GADL1, BRINP2, KBTBD12, DSC1, TJP1, MED13L, PHETA2,
PCNX2, TRIM17, YIPF1, NUDT3, DPM1, BUB1B, ATP6V0C, MYL4, PHF24, KCNV1, FBXL2, SCAI, TMEM196, SPACA9, EPOP, WDR17, PDZD7, FANCD2, GDNF, AHR, PPFIA3, CACNG3, BMERB1, STRBP, SASH3,
VAMP2, SLC2A9, KEL, KCNK2, TBC1D32, HSPA4, CD84, AKAP6, CCDC57, GSTM3, ATL1, TAS2R31, KRT80, ZNF260, S100A6, SPNS3, FBXO4, FOXG1, CWC25, MAPK11, ATP6V0D1, ADCY2, CAMKK2, NEU1, SLC35F2,
TMPRSS15, VN1R4, EVC2, NDST1, SH3GLB2, UBE2E2, LLPH, USP13, FAIM, CDKN2A, STX11, SPRY2, WDR4, LAPTM5, NOL4, THY1, DNMT3L, EVI5, TSC2, KLF10, CXCR3, MYO1G, NCBP2, HEPHL1, PEMT,
EPN2, CDKN3, GNGT2, GPR3, LY6E, DOC2A, SNW1, KIAA1217, RO60, CDH12, CXXC5, SCP2D1, FAM131B, ADNP, OXR1, TEX38, RBBP9, SIRT4, DIRAS2, CARNMT1, TCEANC, VIPR1, SORCS3, ACTR5, NMB,
ABCC12, ATAD2, RNF133, CLEC7A, DCLRE1C, SCN2A, FXYD5, LAS1L, MAGI2, TRPM1, SPATA32, TTC7A, IGSF9B, MOB1A, C5orf46, NEUROG2, OR2V2, POT1, TTPAL, RYR2, H1-3, HIVEP3, METTL5, TMEM44, IL17RA,
NOXA1, C2orf80, C9orf43, MYLK4, MDH1B, MBIP, YRDC, ADSS2, COL12A1, POF1B, UNC13A, PAK1, UBE2D3, SATB2, PRSS45P, GOLGA4, PPP3CB, PRDM1, INTS14, ISG20L2, BLOC1S3, CDKN1A, ITGAV, OGA, SMARCAD1,
KCND1, ABT1, CATSPERZ, MTERF2, USP42, AMBP, GPATCH1, JCAD, PKN1, KIAA0319, OSBPL3, RGS20, AP3M2, KLHDC3, C14orf119, INPPL1, CD22, STRN4, CDK2AP2, SCHIP1, SRR, CALCRL, VMP1, SYNGR1, MYO5A,
SPMIP3, TANGO2, HS3ST2, DACT2, SLC9A9, FBXO48, FTMT, CDK13, SUB1, SIM2, FDX1, VPS8, DMXL2, OPA1, ZFAT, NOL4L, TRMT44, KCTD13, TBC1D24, LINGO1, ANKRD27, BBS5, TLR2, DENND5B, ZBTB34,
ACRV1, CD2BP2, TBC1D23, PTGES, TMEM40, ATP2B2, ASB12, OPA3, ZNF408, METTL27, UBTD2, TMEM74, NLGN1, KRT36, BTBD10, TSTD2, CSNK1A1, TERB1, SLC17A5, NADSYN1, NACC1, DHRS4, PRSS12, GOLM2, MOB3C,
RAB39B, ST6GAL2, NOP14, HTR2A, TMEM202, SART1, DHX9, HDAC4, KCTD17, HMCN1, PER1, CAP2, PLK2, KLK9, DNAI1, LRRC30, CCL5, C16orf78, ATR, ITGAL, PLPP7, MAP1LC3A, YBX3, SSU72, OAS2,
GRM2, TMEM107, PXK, BRAF, MRC2, STMN1, CYTIP, TMEM114, LOXL4, KLF12, TFPI2, TRIM32, CCDC17, TRIP13, SERTAD1, NAT8B, CDYL2, PCDH10, C8G, GBP3, VWC2L, GPC2, MFN2, MYO1H, SPIN1,
CASP16P, ZNF592, LOC100505767, KCNIP3, PGK1, SSTR4, EIF3C, BRSK2, VCPIP1, PRKCB, RPS6KA3, RSPH14, LYST, GTPBP2, TEX10, RASAL2, ADAM18, SELP, EFCC1, KLF9, LTO1, VIPR2, HACE1, TFEB, UXS1,
ARNT2, ATP5MK, CCDC185, B3GAT1, FKRP, LDHA, PHTF1, ADRA1A, DPY19L1, DUSP6, DNAJB5, KRT76, ZNRF2, FGFR1OP2, CYCS, PLCL2, RAD17, RNF126, PGGT1B, LENG9, EOMES, CDC25B, RASSF10, TBR1

Low expression (538):
FSHB CHLSN ZBBX STX18 CCDC54 RCL1 PRLR NUTF2 RASSF6 NUAK2 TMEM190 JPT2 CYSLTR1 LDLR RHOD QPRT TMEM95 VASH2 AS3MT GNPNAT1 JUND PHF20 IL1R1 ORC3 HPN
NCR1 MYADML2 PRSS42P EPHX3 OR51A7 NAT8 DCXR PGM3 ZNF263 MAGEE2 VPREB3 DPY19L4 CASTOR1 OR13D1 POU2F1 NOP53 CNTFR PKHD1 CDHR2 CPED1 PCDHA2 TRAM1L1 CCS IRAG1 RTEL1
MNMIP1 PCBD2 RSU1 EGFL8 PLEKHG2 COA4 CASQ1 GBP4 ZNHIT6 COMMD8 FOXO4 PRSS58 KCNE2 RCAN3 PNPLA2 SYPL2 BET1L AGMAT SPAG6 LOC100130301 EFCAB9 PRELP ISOC1 REC8 SRGAP1
RPRD2 COMMD5 KCNA7 DPM3 YARS1 TMCC2 SLC43A1 FASTKD4 MPHOSPH6 GCK SLC23A1 GPR37 A2M OR1N2 BLM ALDOC RANBP10 C2CD2 POU2AF3 DDB2 PLAAT3 DMC1 UBN2 OLFML1 CDH23
RGCC NDUFV3 SUOX RXRB DCDC1 RPP40 AKTIP PIM3 RBPMS2 OR52J3 CRYBG1 CYP26A1 WASHC4 BTD TXLNA PLA2G7 SNCG PDE6C NDUFS8 FN1 SLAMF6 ACSM2A ETS1 MGP ENKD1
GPR108 CIAO1 HOXD8 NR4A2 CBR1 MRPL35 LYRM1 CIITA COL1A2 TREML1 ITIH2 CFAP74 CXCL10 NUP43 MEPE BMP15 IVD HES7 KRT27 C4orf50 KPTN EXOC4 BLOC1S5 IL16 KATNA1
TNS2 FBXL18 ZSWIM1 LYRM9 MITD1 MMP27 PAGR1 EFCAB11 PEPD KICS2 PGBDF XKR9 DIP2C CGNL1 SLC4A7 TSPAN6 AEBP1 EARS2 EFEMP2 PAPSS2 IL12RB2 COX18 PPP1R13B WNT2B SUSD3
OR52I2 FBN1 ZNF780A TRPM3 CHCHD4 KANK2 ENPP5 TAS2R4 LAX1 GFM2 LPP ATP1A4 PPOX TESPA1 SLC19A1 PTAFR CENPQ ARFIP1 CLU ASTL EPAS1 TMPRSS11D CEP162 SCUBE3 RAB3IL1
OSR1 SLC25A20 VMA22 MMP8 CCDC78 GFI1B CA9 PATL2 SLC29A1 SDSL ESYT1 IL33 GARIN1B SEMA3B YWHAZ BLMH ZNF846 CYP26B1 INPP5F TXLNG P4HB BIRC7 PRSS41 KXD1 HEMK1
CCDC63 HYCC2 UCP3 ATAD2B SHH SFT2D2 ZNF627 CCDC146 NR2E3 CRIP3 SMO CFAP157 APCS CEP72 PYCR3 CYP2C8 HDAC1 TAS2R60 ELL3 GAS1 GJA1 BHLHE23 APEH POU2AF1 LIMK1
LRWD1 NLE1 TVP23A PTPN18 ROBO4 MROH7 CD81 AMPD2 LAMTOR2 FBLN1 ZHX2 ZFP69 NDST2 NME4 ABRAXAS2 COL5A3 PADI6 MAPK1IP1L NT5C2 LY75 TOP1MT LCP1 CHDH ANXA1 NXN
RBKS NAGA TMEM255B OFD1 GSDMD MEX3A NAT1 TMEM117 SLC6A9 PTPRCAP MRPS35 IGSF10 SRPRA TRAF5 MED12 YIPF3 GBP6 MPI ZFHX3 UHRF1 FOXN2 DOK1 SPATA4 SFRP1 TAAR2
TMEM37 IGSF23 RHOJ GALM STAT5A UBXN10 FAM193A RNF115 PJVK GPHN TEKT4 ADAMTSL4 STARD10 SLC26A2 TBC1D12 AADAC PSPC1 GPC3 CNGA2 IL10RB BIK STMN4 SNX27 KRT18 METTL3
DBT NDN RELA LHX9 RPUSD4 ZNF521 PLLP AP5S1 PLTP TSC22D4 PARP16 RWDD4 RAP1GAP LIM2 RBM47 RPS24 ADAMTS3 PICALM FMO4 GPR84 CYTL1 EFHD1 TIE1 ZCWPW2 ZNF423
ABAT POLL RTL3 TTC21A CARMIL3 LOC102723899 DCPH1 UBE2C OCSTAMP RAB43 LIAS STK36 ZNF473 CCL24 GALNT1 F13A1 TRPT1 IRAK1 ADAMTS14 VRK2 PTCRA PAM16 BLOC1S1 PKD2L1 SPINK8
TUBE1 VAV1 SLC18A1 SLC11A2 DDX17 IQUB LIF PRMT7 ZNF764 SPATA21 ATP13A4 MAP4K4 FREM1 PIGP PTGDS RPS28 F3 AGFG2 CIDEB FBN2 GHSR ATP4A PRODH2 TMEM219 FSTL1
IL9R PLGRKT TRIM24 FGR DNAJB13 DLX5 DGKQ C5 ABL1 CPB1 CFAP45 LPAR5 NRXN1 CAPNS1 RNH1 PIEZO2 HMX3 IL7 NINJ1 OTOP3 UBE2F ARMH1 ASB6 ERMAP TRIM28
MRPL55 NOP16 HOXC9 C1orf35 PAQR6 POU5F1 TMLHE CARD19 ZNF566 FIGNL1 LFNG C10orf62 AGPAT2 ITIH5 TMEM63A CPTP ITGB3BP CST3 NMUR2 ABRACL EHD4 ITGA9 TIPRL LAT FAM120B
CYP2S1 TAS2R42 ABHD14B IMPG1 TAT PXYLP1 KRT26 KCNJ16 FZD4 DTX1 RAB27A COBLL1 NIPSNAP3A CLIC6 GEMIN5 GLUL SACK1H MAP3K21 SVOPL NUP155 ZC3H12C BCS1L NFKBIE RD3 FASN
GOSR1 SLC7A13 FXYD1 RBM39 ATL3 HNF4A RNFT2 ATP11A P3H4 HOPX ZNF35 CPA3 FBRS PCDH17 FRMD4A MLXIPL LRRC18 NXPE2 OR52H1 SPINT2 TEAD2 NOL10 YIF1A TMEM41A RNASEH1
TMED6 ZIC4 MCC KHSRP GSAP EFEMP1 ASGR1 WDR81 CCNE2 PAPPA2 SASS6 TSHZ2 CNOT2 OLIG3 CSTB DNER TAAR9 AK8 TAF4B LEMD2 GJD3 CAV1 SPARC ATP5MC1 GTF2H4
PRSS36 RIOK1 KCNMB2 IL12RB1 TG HOXA9 EPCIP MDK FLNA C5AR1 SLC27A3 PAFAH1B3 DUS1L
